Pneumovirus Infections
Homo sapiens, Rat Genome Database disease ontology annotations

Infections with viruses of the genus PNEUMOVIRUS, family PARAMYXOVIRIDAE. This includes RESPIRATORY SYNCYTIAL VIRUS INFECTIONS, an important cause of respiratory disease in humans.

Identifier: DOID:9001953
Synonyms: pneumovirus infection
Parent terms: is a Pneumovirinae infections
Child terms with annotated genes: respiratory syncytial virus infectious disease (66)
Evidence codes: ISO sequence orthology

Genes annotated directly (3):
- IL21 (interleukin 21): ISO PMID:22238461
- IL21R (interleukin 21 receptor): ISO PMID:22238461
- PDCD1 (programmed cell death 1): treatment, ISO PMID:25339663

Further genes annotated to more specific terms (65):
- ACE2 (angiotensin converting enzyme 2)
- AICDA (activation induced cytidine deaminase)
- CCL1 (C-C motif chemokine ligand 1)
- CCL11 (C-C motif chemokine ligand 11)
- CCL17 (C-C motif chemokine ligand 17)
- CCL5 (C-C motif chemokine ligand 5)
- CCR5 (C-C motif chemokine receptor 5)
- CD1D (CD1d molecule)
- CD274 (CD274 molecule)
- CD28 (CD28 molecule)
- CFTR (CF transmembrane conductance regulator)
- CX3CR1 (C-X3-C motif chemokine receptor 1)
- CXCL1 (C-X-C motif chemokine ligand 1)
- CXCL10 (C-X-C motif chemokine ligand 10)
- CXCL8 (C-X-C motif chemokine ligand 8)
- CXCL9 (C-X-C motif chemokine ligand 9)
- CXCR3 (C-X-C motif chemokine receptor 3)
- DNASE1 (deoxyribonuclease 1)
- GC (GC vitamin D binding protein)
- HLA-G (major histocompatibility complex, class I, G)
- ICAM1 (intercellular adhesion molecule 1)
- IFNG (interferon gamma)
- IL10 (interleukin 10)
- IL13 (interleukin 13)
- IL17A (interleukin 17A)
- IL18 (interleukin 18)
- IL27 (interleukin 27)
- IL2RA (interleukin 2 receptor subunit alpha)
- IL33 (interleukin 33)
- IL33R (interleukin 33 receptor)
- IL5 (interleukin 5)
- IL5RA (interleukin 5 receptor subunit alpha)
- IL6 (interleukin 6)
- IL9 (interleukin 9)
- IRF1 (interferon regulatory factor 1)
- MARCO (macrophage receptor with collagenous structure)
- MICA (MHC class I polypeptide-related sequence A)
- MIR21 (microRNA 21)
- MMP2 (matrix metallopeptidase 2)
- MMP9 (matrix metallopeptidase 9)
- MUC5AC (mucin 5AC, oligomeric mucus/gel-forming)
- MX1 (MX dynamin like GTPase 1)
- NGF (nerve growth factor)
- NGFR (nerve growth factor receptor)
- NOS2 (nitric oxide synthase 2)
- PDE12 (phosphodiesterase 12)
- RIPK3 (receptor interacting serine/threonine kinase 3)
- RSAD2 (radical S-adenosyl methionine domain containing 2)
- SARM1 (sterile alpha and TIR motif containing 1)
- SCGB1A1 (secretoglobin family 1A member 1)
- SFTPA1 (surfactant protein A1)
- SFTPB (surfactant protein B)
- SFTPC (surfactant protein C)
- SFTPD (surfactant protein D)
- TAC1 (tachykinin precursor 1)
- TACR1 (tachykinin receptor 1)
- TICAM1 (TIR domain containing adaptor molecule 1)
- TLR2 (toll like receptor 2)
- TLR3 (toll like receptor 3)
- TLR4 (toll like receptor 4)
- TLR6 (toll like receptor 6)
- TLR7 (toll like receptor 7)
- TLR8 (toll like receptor 8)
- TNF (tumor necrosis factor)
- TSLP (thymic stromal lymphopoietin)
